Organism: Homo sapiens
Source: Gene Ontology annotations
Aspect: biological process
Evidence codes: IEA electronic annotation; ISS sequence or structural similarity; NAS non-traceable author statement

Genes annotated directly (4):
- GPR183 (G protein-coupled receptor 183): involved in, ISS; IEA
- LTB (lymphotoxin beta): involved in, NAS PMID:23524463
- LTA (lymphotoxin alpha): involved in, NAS PMID:23524463
- LTBR (lymphotoxin beta receptor): involved in, NAS PMID:23524463

Complexes and other annotated entities (1):
- Lymphotoxin-alpha-beta-LTBR receptor complex: involved in, NAS PMID:23524463

GO term: dendritic cell homeostasis
The process of regulating the proliferation and elimination of dendritic cells such that the total number of dendritic cells within a whole or part of an organism is stable over time in the absence of an outside stimulus.
Identifier: GO:0036145
Parent terms: is a leukocyte homeostasis
